Phenotype: chromosome condensation
Species: Danio rerio
Database: ZFIN single-gene phenotypes, by affected structure or process
Description: The progressive compaction of dispersed interphase chromatin into threadlike chromosomes prior to mitotic or meiotic nuclear division, or during apoptosis, in eukaryotic cells.
Identifier: GO:0030261
Synonyms: eukaryotic chromosome condensation; nuclear chromosome condensation
Parent terms: is a chromosome organization
Child terms with annotated genes: apoptotic chromosome condensation (2)
Aspect: biological process

Genes whose perturbation gives this phenotype (1):
- plk1 (polo-like kinase 1 (Drosophila)): (increased occurrence) WT + MO2-plk1 ZDB-PUB-100621-32

Further genes annotated to more specific terms (2):
- clint1a (clathrin interactor 1a)
- tiprl (TIP41, TOR signaling pathway regulator-like (S. cerevisiae))
